# regulation of bone remodeling

Organism: Canis lupus familiaris
Source: Gene Ontology annotations
Aspect: biological process
Evidence codes: IBA biological aspect of ancestor; IEA electronic annotation; ISS sequence or structural similarity

Any process that modulates the frequency, rate or extent of bone remodeling, the processes of bone formation and resorption that combine to maintain skeletal integrity.

Genes annotated directly (4):
- DLK1 (delta like non-canonical Notch ligand 1): involved in, IEA
- LEP (leptin): involved in, IEA; ISS
- LEPR (leptin receptor): involved in, IEA
- SUCO (SUN domain containing ossification factor): involved in, IBA; IEA

Further genes annotated to more specific terms (22):
- CARTPT (CART prepropeptide)
- DCSTAMP (dendrocyte expressed seven transmembrane protein)
- DEF8 (differentially expressed in FDCP 8 homolog)
- DUSP18 (dual specificity phosphatase 18)
- GPR137 (G protein-coupled receptor 137)
- GPR137B (G protein-coupled receptor 137B)
- GREM1 (gremlin 1, DAN family BMP antagonist)
- INPP5D (inositol polyphosphate-5-phosphatase D)
- ITGB1 (integrin subunit beta 1)
- MC4R (melanocortin 4 receptor)
- PDK4 (pyruvate dehydrogenase kinase 4)
- PLEKHM1 (pleckstrin homology and RUN domain containing M1)
- RUFY4 (RUN and FYVE domain containing 4)
- S1PR1 (sphingosine-1-phosphate receptor 1)
- SFRP1 (secreted frizzled related protein 1)
- SIGLEC15 (sialic acid binding Ig like lectin 15)
- SPP1 (secreted phosphoprotein 1)
- SYK (spleen associated tyrosine kinase)
- TMEM119 (transmembrane protein 119)
- TMEM64 (transmembrane protein 64)
- TNFRSF11A (TNF receptor superfamily member 11a)
- UBASH3B (ubiquitin associated and SH3 domain containing B)

Identifier: GO:0046850
Synonyms: regulation of bone remodelling
Parent terms: is a regulation of tissue remodeling
Regulates: regulates bone remodeling
Child terms with annotated genes: regulation of bone resorption (21); negative regulation of bone remodeling (9)
